Structure: P6.p hermaphrodite
Species: Caenorhabditis briggsae
Database: WormBase anatomy annotations
Identifier: WBbt:0008125
Parent terms: is a P6.p; is a vulval precursor cell

Genes expressed here (1):
- Cbr-catp-1 (Protein CBR-CATP-1): WBPaper00029059
